# autosomal recessive nonsyndromic deafness

Organism: Caenorhabditis elegans
Source: Alliance of Genome Resources disease annotations
Evidence codes: IEA electronic annotation

A nonsyndromic deafness characterized by an autosomal recessive inheritance mode.

Associated genes (3):
- vha-12 (V-type proton ATPase subunit B 1): implicated via orthology, IEA based on Atp6v1b1 (Mmu)
- Y67D8C.22 (G_PROTEIN_RECEP_F1_2 domain-containing protein;LMBR1-like membrane protein): implicated via orthology, IEA based on clrn2 (Dre)
- spe-5 (V-type proton ATPase subunit B 2): implicated via orthology, IEA based on Atp6v1b1 (Mmu)

Further genes annotated to more specific terms (54):
- acy-4 (adenylate cyclase)
- C06C3.3 (Doublecortin domain-containing protein)
- C18B2.4 (GRAM domain-containing protein)
- cal-5 (EF-hand domain-containing protein)
- calm-1 (EF-hand domain-containing protein)
- cam-1 (Tyrosine-protein kinase receptor cam-1)
- cdc-14 (Tyrosine-protein phosphatase cdc-14)
- cdh-5 (Cadherin domain-containing protein)
- col-121 (Nematode cuticle collagen N-terminal domain-containing protein)
- elmd-1 (ELMO domain-containing protein;ELMO domain-containing protein C56G7.3)
- eps-8 (SAM domain-containing protein;SH3 domain-containing protein)
- erm-1 (Moesin/ezrin/radixin homolog 1)
- exc-4 (Chloride intracellular channel exc-4)
- F10G8.8 (PH domain-containing protein)
- F11E6.8 (Protein kinase domain-containing protein;Serine-threonine/tyrosine-protein kinase catalytic domain-containing protein)
- F27C1.11 (Doublecortin domain-containing protein)
- F38B6.6 (Protein O-mannosyl-transferase F38B6.6)
- F44E2.6 (Peptide-methionine (R)-S-oxide reductase;putative methionine-R-sulfoxide reductase B)
- F46F11.1 (Inositol hexakisphosphate and diphosphoinositol-pentakisphosphate kinase)
- fer-1 (C2 domain-containing protein;Sperm vesicle fusion protein fer-1)
- gipc-1 (PDZ domain-containing protein)
- gipc-2 (PDZ domain-containing protein)
- hum-4 (Myosin motor domain-containing protein)
- hum-6 (Unconventional myosin heavy chain 6)
- hum-8 (Myosin motor domain-containing protein)
- irk-3 (IRK_C domain-containing protein;Inward rectifier potassium channel C-terminal domain-containing protein)
- K09E2.1 (VWFA domain-containing protein)
- kars-1 (Lysine--tRNA ligase)
- lhfp-4 (Lipoma HMGIC fusion partner-like 3 protein)
- nars-2 (Aminoacyl-transfer RNA synthetases class-II family profile domain-containing protein)
- pnpt-1 (polyribonucleotide nucleotidyltransferase)
- sem-5 (Sex muscle abnormal protein 5)
- soc-1 (Multisubstrate adapter protein soc-1)
- spe-15 (Myosin VI cargo binding domain-containing protein;Myosin motor domain-containing protein)
- spin-1 (Major facilitator superfamily (MFS) profile domain-containing protein)
- spin-2 (Major facilitator superfamily (MFS) profile domain-containing protein)
- spin-3 (Major facilitator superfamily (MFS) profile domain-containing protein)
- spin-4 (MFS domain-containing protein;Major facilitator superfamily (MFS) profile domain-containing protein)
- srp-8 (Serpin domain-containing protein)
- sulp-7 (SLC26A/SulP transporter domain-containing protein;STAS domain-containing protein)
- sulp-8 (STAS domain-containing protein)
- sym-2 (RNA-binding protein sym-2;RRM domain-containing protein)
- T01D3.6 (IgGFc-binding protein-like)
- tbc-7 (Rab-GAP TBC domain-containing protein;TLDc domain-containing protein)
- tmc-1 (Transmembrane channel-like protein 1)
- tmem-132 (Transmembrane protein 132 homolog)
- tmie-1 (Transmembrane inner ear)
- try-1 (Peptidase S1 domain-containing protein)
- unc-64 (Syntaxin-1A homolog)
- vep-1 (Myb-like domain-containing protein)
- wbp-2 (GRAM domain-containing protein)
- Y37A1A.4 (FAM65 N-terminal domain-containing protein)
- Y46E12A.3 (Glutaredoxin domain-containing protein)
- ZK792.4 (ANK_REP_REGION domain-containing protein)

Identifier: DOID:0050565
Synonyms: autosomal recessive deafness; AUTOSOMAL RECESSIVE NON-SYNDROMIC SENSORINEURAL DEAFNESS TYPE DFNB; NON-SYNDROMIC AUTOSOMAL RECESSIVE HEARING LOSS
Parent terms: is a nonsyndromic deafness; is a autosomal recessive disease; is a sensorineural hearing loss
Child terms with annotated genes: autosomal recessive nonsyndromic deafness 122 (1); autosomal recessive nonsyndromic deafness 123 (1); autosomal recessive nonsyndromic deafness 117 (1); autosomal recessive nonsyndromic deafness 106 (1); autosomal recessive nonsyndromic deafness 107 (2); autosomal recessive nonsyndromic deafness 108 (1); autosomal recessive nonsyndromic deafness 102 (1); autosomal recessive nonsyndromic deafness 103 (1); autosomal recessive nonsyndromic deafness 104 (1); autosomal recessive nonsyndromic deafness 15 (2); autosomal recessive nonsyndromic deafness 18B (1); autosomal recessive nonsyndromic deafness 2 (1); autosomal recessive nonsyndromic deafness 21 (1); autosomal recessive nonsyndromic deafness 23 (1); autosomal recessive nonsyndromic deafness 24 (1); autosomal recessive nonsyndromic deafness 25 (1); autosomal recessive nonsyndromic deafness 26 (1); autosomal recessive nonsyndromic deafness 28 (1); autosomal recessive nonsyndromic deafness 3 (1); autosomal recessive nonsyndromic deafness 32 (1); autosomal recessive nonsyndromic deafness 36 (1); autosomal recessive nonsyndromic deafness 37 (2); autosomal recessive nonsyndromic deafness 4 (3); autosomal recessive nonsyndromic deafness 44 (1); autosomal recessive nonsyndromic deafness 48 (1); autosomal recessive nonsyndromic deafness 53 (1); autosomal recessive nonsyndromic deafness 6 (1); autosomal recessive nonsyndromic deafness 61 (2); autosomal recessive nonsyndromic deafness 66 (1); autosomal recessive nonsyndromic deafness 67 (1); autosomal recessive nonsyndromic deafness 7 (1); autosomal recessive nonsyndromic deafness 70 (1); autosomal recessive nonsyndromic deafness 74 (1); autosomal recessive nonsyndromic deafness 77 (1); autosomal recessive nonsyndromic deafness 8 (1); autosomal recessive nonsyndromic deafness 86 (1); autosomal recessive nonsyndromic deafness 88 (1); autosomal recessive nonsyndromic deafness 89 (1); autosomal recessive nonsyndromic deafness 9 (1); autosomal recessive nonsyndromic deafness 91 (1); autosomal recessive nonsyndromic deafness 93 (1); autosomal recessive nonsyndromic deafness 97 (1); autosomal recessive nonsyndromic deafness 99 (1); autosomal recessive nonsyndromic deafness 112 (1); autosomal recessive nonsyndromic deafness 100 (1); autosomal recessive nonsyndromic deafness 109 (1); autosomal recessive nonsyndromic deafness 94 (1); autosomal recessive nonsyndromic deafness 114 (1); autosomal recessive nonsyndromic deafness 115 (4); autosomal recessive nonsyndromic deafness 110 (1); Autosomal Recessive Nonsyndromic Deafness 18 (1)
